# type 1 melanin-concentrating hormone receptor binding

Organism: Mus musculus
Source: Gene Ontology annotations
Aspect: molecular function
Evidence codes: IBA biological aspect of ancestor; ISO sequence orthology

Binding to a type 1 melanin-concentrating hormone receptor.

Genes annotated directly (1):
- Pmch (pro-melanin-concentrating hormone): enables, IBA; ISO

Identifier: GO:0031777
Parent terms: is a melanin-concentrating hormone receptor binding
